Organism: Homo sapiens
Source: ChEA3, Enrichr query co-occurrence library
Content: the 300 genes that most often appear with the factor in gene lists submitted for enrichment analysis

Co-occurring genes (298):
HOXA5, HOXA3, HOXA4, HOXA7, HOXA1, HOXA9, HOXB2, HOXB3, MEIS2, NR2F1, HOXA10, HOXA6, HOXB5, HOXB6, OSER1, MEIS1, FOXC1, CXCL10, DDR2, FOS, TINAGL1, EGR1, BHLHE40, HOXC4, EGR2,
NR2F2, DLEC1, AURKB, HOXB4, VSIG2, EBF1, HOXB7, MECOM, HOXC6, CYP1B1, HOXC8, CXCL12, GATA3, SKAP2, IRX3, EBF3, NFIX, PDGFRA, PRDM1, HOXB8, ADAMTS1, TBX3, SOX9, ZEB2, DCN,
FST, HOXD8, PRRX1, FN1, IGFBP5, TNC, CCN1, LEF1, SLIT2, KLF4, FOXA1, SOX2, MSX1, GAS1, SFRP1, PTP4A3, LPAR1, HIC1, SNAI2, PITX2, HOXA11, DUSP6, SOX4, LRIG1, FOXC2,
TWIST1, NFIB, HOXD3, HOXD10, COL1A1, COL3A1, ID1, MAFB, ATF3, WNT5A, CCN2, RSPO3, TGFBI, PXDN, TBX2, JUN, FOSB, NCOA3, NFIA, PTN, GATA2, HOXB9, PITX1, TFAP2A, NR5A2,
HLX, FZD9, CCL2, SIX1, BMP4, ID3, DHRS3, PPARG, HOXC10, FGFR1, PBX1, RUNX1, THBS1, PAX6, HOXC5, TXNIP, SOX11, IGFBP3, GATA6, CELSR1, CDKN1A, EFNB2, ZBTB16, EMP1, RARB,
GATD3, PLPPR3, SPRY1, DACH1, MYC, EFNA2, SMIM29, CDH11, IRX5, TBX15, MATN2, HHAT, WT1, TAGLN, SULF1, DLX1, CPA4, EDN1, ZFHX3, GBX2, SERPINB8, FGFR2, MEOX2, COL5A1, POSTN,
SHOX2, CCND1, ALDH1A2, PAX3, ZFP36L1, FOXD1, DUSP12, FLI1, SOCS2, MAF, COL2A1, HOXD9, EVX1, EFEMP1, FLNC, BMP2, SMAD3, PTX3, CYP26B1, IRX2, VCAN, HOXC9, HOOK1, SGK1, MN1,
COL1A2, CCND2, ADM, ETS1, FZD2, COL6A3, IGFBP2, LHX2, HOXA13, HAND2, CREB5, CAV1, EDNRB, GDF15, EPAS1, SYNPO, ASIC2, ENPP2, APCDD1, MMP9, SEMA3C, GPX3, PGF, THBS2, MGP,
NR4A2, TGFBR3, CXXC1, MEST, DLK1, TCF7L2, ACTA2, PTGS2, HOXD4, PCDHB16, EBF2, ID2, FOXF2, ZIC2, SPRY4, PCDH7, TGFB2, PCDH18, NTRK2, LOXL2, OLFML3, OSR2, CDH2, GATA4, CNTN1,
ARID4A, BCL11A, ADRB2, EGFR, MYLK, ALDH1A3, EDNRA, RORA, NELL2, RUNX1T1, RGS2, PLPP3, LFNG, CDKN2A, FLRT2, POLR1G, SLIT1, PLAU, KRT18, ANKRD1, CAVIN2, NPPC, SNAI1, MSX2, ISL1,
CXCR4, NOTCH1, HEY1, PRDM16, FOSL2, ZFHX4, BACH2, ADAM12, ZIC1, HMGA2, NPRL3, FRZB, PDK4, SELENOP, MMP2, CAVIN1, EGR3, MRTFA, PTGIS, SFRP2, SMAD7, MFAP4, SOCS3, GLI2, LAMB1,
FOXF1, TNS1, HOOK2, LHX1, PRICKLE1, JAG1, GASK1B, PRSS23, COL4A2, EN1, FOXA2, ERRFI1, BGN, GHR, PDGFRB, IGFBP4, CRABP2, VCAM1, COL12A1, LOXL1, PXMP2, FBN2, RGS4

Transcription factor: HOXA2 (homeobox A2)
